morphogenesis of a branching epithelium
Canis lupus familiaris, Gene Ontology annotations

The process in which the anatomical structures of a branched epithelium are generated and organized.

Identifier: GO:0061138
Parent terms: is a morphogenesis of a branching structure; is a morphogenesis of an epithelium
Child terms with annotated genes: branching morphogenesis of an epithelial tube (24); dichotomous subdivision of an epithelial terminal unit (1); branch elongation of an epithelium (2)
Aspect: biological process
Evidence codes: IEA electronic annotation; ISS sequence or structural similarity

Genes annotated directly (2):
- BTBD7 (BTB domain containing 7): involved in, IEA
- SOX9 (SRY-box transcription factor 9): involved in, ISS

Further genes annotated to more specific terms (24):
BMP4, COL4A1, CTSH, DLL4, EDNRA, ENG, EPHA2, FGF1, FGF10, GDF2, HS3ST3A1, LHX1, LOC489516, MET, MKS1, NRARP, PKD2, PKHD1, RASIP1, SEMA3E, SFRP2, TBX2, TIE1, WT1
